# A230072C01Rik

Organism: Mus musculus
Source: miEAA, NPInter precursor

microRNAs (9):
- mmu-mir-132
- mmu-mir-212
- mmu-mir-148b
- mmu-mir-223
- mmu-mir-122
- mmu-mir-152
- mmu-mir-494
- mmu-mir-148a
- mmu-mir-421
